Organism: Homo sapiens
Source: miEAA, Published Diseases mature

microRNAs (112):
hsa-let-7b-5p, hsa-miR-105-3p, hsa-miR-1183, hsa-miR-1205, hsa-miR-1226-3p, hsa-miR-1249-3p, hsa-miR-1250-5p, hsa-miR-1252-5p, hsa-miR-1257, hsa-miR-126-5p, hsa-miR-1266-5p, hsa-miR-1268a, hsa-miR-128-3p, hsa-miR-1285-3p, hsa-miR-129-5p, hsa-miR-1304-5p, hsa-miR-130b-3p, hsa-miR-130b-5p, hsa-miR-135a-3p, hsa-miR-135a-5p, hsa-miR-142-3p, hsa-miR-145-3p, hsa-miR-146a-5p, hsa-miR-146b-3p, hsa-miR-148a-3p,
hsa-miR-149-3p, hsa-miR-150-3p, hsa-miR-151a-5p, hsa-miR-155-5p, hsa-miR-16-5p, hsa-miR-181a-3p, hsa-miR-181a-5p, hsa-miR-181b-5p, hsa-miR-181c-5p, hsa-miR-1908-5p, hsa-miR-191-5p, hsa-miR-192-3p, hsa-miR-193b-3p, hsa-miR-194-3p, hsa-miR-197-3p, hsa-miR-19b-1-5p, hsa-miR-200b-5p, hsa-miR-204-5p, hsa-miR-210-3p, hsa-miR-222-3p, hsa-miR-27a-5p, hsa-miR-27b-3p, hsa-miR-27b-5p, hsa-miR-28-3p, hsa-miR-296-3p,
hsa-miR-29b-1-5p, hsa-miR-302d-3p, hsa-miR-30b-3p, hsa-miR-32-3p, hsa-miR-320a-3p, hsa-miR-320b, hsa-miR-320c, hsa-miR-320d, hsa-miR-323a-3p, hsa-miR-324-3p, hsa-miR-324-5p, hsa-miR-340-5p, hsa-miR-345-5p, hsa-miR-34a-5p, hsa-miR-34c-5p, hsa-miR-361-5p, hsa-miR-374a-3p, hsa-miR-374a-5p, hsa-miR-374b-3p, hsa-miR-376a-5p, hsa-miR-376c-3p, hsa-miR-378a-3p, hsa-miR-422a, hsa-miR-423-5p, hsa-miR-433-3p,
hsa-miR-485-3p, hsa-miR-486-5p, hsa-miR-488-5p, hsa-miR-498-5p, hsa-miR-505-5p, hsa-miR-513a-5p, hsa-miR-514a-3p, hsa-miR-518d-5p, hsa-miR-519b-5p, hsa-miR-520d-3p, hsa-miR-521, hsa-miR-523-3p, hsa-miR-532-5p, hsa-miR-539-5p, hsa-miR-551a, hsa-miR-574-5p, hsa-miR-584-5p, hsa-miR-590-5p, hsa-miR-595, hsa-miR-608, hsa-miR-610, hsa-miR-619-3p, hsa-miR-628-3p, hsa-miR-629-5p, hsa-miR-652-3p,
hsa-miR-654-3p, hsa-miR-661, hsa-miR-668-3p, hsa-miR-7-1-3p, hsa-miR-767-5p, hsa-miR-769-5p, hsa-miR-876-3p, hsa-miR-885-5p, hsa-miR-892b, hsa-miR-920, hsa-miR-92a-1-5p, hsa-miR-92b-3p

microRNA set: pancreatitis deregulated
